# HP_ACTION_TREMOR

Organism: Homo sapiens
Source: MSigDB 2026.2.Hs, Human Phenotype Ontology

Action tremor. A tremor present when the limbs are active, either when outstretched in a certain position or throughout a voluntary movement. [https://orcid.org/0000-0002-0736-9199]

Members (236):
AARS1, ABCB7, ABHD12, ACBD5, ADPRS, AFG3L2, ALDH18A1, ALS2, AMACR, ANO10, ANO3, ARSA, ATCAY, ATM, ATN1, ATP13A2, ATP2B3, ATP6AP2, ATXN1, ATXN10, ATXN2, BRAT1, BSCL2, CACNA1A, CACNA1C,
CACNA1G, CAMTA1, CARS1, CARS2, CCDC88C, CLCN2, COL6A3, COQ2, COQ4, COX18, CSTB, CTDP1, CWF19L1, CYP7B1, DBR1, DNAJC19, DNAJC30, DRD3, EEFSEC, EIF2AK2, ELOVL4, EPRS1, ERCC2, ERCC3, ERCC6,
ERCC8, ERLIN1, FARS2, FBXO7, FGF14, FLVCR1, FMR1, FUS, FXN, GABRA1, GABRG2, GALT, GCH1, GGT1, GJB1, GJC2, GNE, GRIK2, GSS, GTF2E2, GTF2H5, GTPBP2, HIBCH, HMBS, HSD17B4,
HSPD1, HYCC1, IFRD1, IMPDH2, INPP4A, ITM2B, ITPR1, JPH3, KARS1, KCNC3, KCND3, KCNJ10, KCNK4, KCNN2, KDM6B, KIF1C, KNSTRN, LAMA1, LAMB1, LEMD2, LMAN2L, LMNB1, MAG, MAL, MAOA,
MFN2, MPLKIP, MPZ, MRE11, MT-ATP6, MT-CO1, MT-CO3, MT-CYB, MT-ND1, MT-ND2, MT-ND4, MT-ND4L, MT-ND5, MT-ND6, MYBPC1, NDRG1, NDUFS2, NFASC, NGLY1, NIPA1, NKX2-1, NKX6-2, NOL3, NONO, NOP56,
NOTCH2NLC, NPTX1, NR4A2, OPA3, OPHN1, PARK7, PCDH19, PDGFB, PEX10, PI4KA, PIGA, PIK3CA, PIK3CD, PIK3R5, PITRM1, PLA2G6, PLP1, PMM2, PMP22, PNPLA6, POLG, POLR1A, POLR3A, POLR3B, POU4F1,
PPP1R15B, PPP2R2B, PPP2R5C, PRDX3, PRICKLE1, PRKN, PRKRA, PSAP, PTEN, PTRHD1, QRICH1, RAB3A, RARS1, RBSN, REEP2, RFC1, RFC4, RILPL1, RNF113A, RNU12, RNU2-2, RRM1, RTN2, SACS, SCARB2,
SCN1A, SCN1B, SCN2A, SCN9A, SCP2, SCYL1, SEMA6B, SETX, SIGMAR1, SKOR2, SLC19A3, SLC25A46, SLC30A10, SLC9A1, SLC9A6, SMG9, SNCA, SORD, SPG11, SPTBN1, SPTBN2, SPTLC1, SPTLC2, STUB1, SYNE1,
TARDBP, TARS1, TBP, TECR, TENM4, TGM6, TH, THG1L, TK2, TMCO1, TMEM106B, TMEM240, TMEM63A, TMEM70, TOP3A, TPK1, TPP1, TPR, TRMT2B, TSPOAP1, TTPA, TTR, TUBB4A, UBQLN2, UCHL1,
UFC1, UNC13A, UROC1, VAPB, VLDLR, VPS13A, VWA3B, WARS2, WDR81, XPNPEP3, YWHAG

Exact source: HP:0002345
